Organism: Xenopus laevis
Source: Alliance of Genome Resources disease annotations
Evidence codes: IEA electronic annotation

Associated genes (1):
- c2.L (complement C2 L homeolog): implicated via orthology, IEA based on C2 (Hsa)

Disease: complement component 2 deficiency
A complement deficiency that is characterized by recurrent bacterial infections, has material basis in autosomal recessive inheritance of mutation in the C2 gene.
Identifier: DOID:0060295
Synonyms: C2D; C2 DEFICIENCY
Parent terms: is a complement deficiency
